Organism: Homo sapiens
Source: Harmonizome dataset HMDB Metabolites of Enzymes
Set type: metabolite
Association: protein-metabolite associations by manual literature curation
Measurement: association by literature curation

Genes (34):
APOA1, APOA4, APOA5, APOB, APOC3, APOE, CD36, CEL, CES1, CETP, CPT1A, CPT1B, CPT2, DGAT1, DGAT2, LIPA, LIPC, LIPE, LIPF, LIPG, LPL, MGLL, MOGAT1, MOGAT2, MOGAT3,
MTTP, P4HB, PLB1, PNLIP, PNLIPRP1, PNLIPRP2, PNPLA3, PNPLA4, SLC27A1

Gene list: TG(20:3n6/22:5(7Z,10Z,13Z,16Z,19Z)/18:4(6Z,9Z,12Z,15Z))
Link: http://www.hmdb.ca/metabolites/HMDB53983
